Organism: Drosophila melanogaster
Source: Alliance of Genome Resources disease annotations
Evidence codes: IEA electronic annotation

Associated genes (2):
- Bhmt (Betaine-homocysteine S-methyltransferase): implicated via orthology, IEA based on MTR (Hsa)
- CG10621 (uncharacterized protein): implicated via orthology, IEA based on MTR (Hsa)

Disease: methylmalonic aciduria and homocystinuria type cblG
A methylmalonic acidemia that is characterized by megaloblastic anemia, lethargy, failure to thrive, developmental delay, intellectual deficit and seizures, has material basis in homozygous or compound heterozygous mutation in the MTR gene on chromosome 1q43 that causes an inborn error of vitamin B12 metabolism.
Identifier: DOID:0050733
Parent terms: is a Methylmalonic Aciduria and Homocystinuria; is a amino acid metabolic disorder
